B3GNT7 (Homo sapiens): relations recorded in curated interaction databases

B3GNT7 interacts with ATP12A (BioGRID) [PMID 33961781]; ATP2B2 (BioGRID) [PMID 33961781]; B4GALT5 (BioGRID) [PMID 33961781]; BNIP1 (BioGRID) [PMID 33961781]; CANX (BioGRID) [PMID 33961781]; COA7 (BioGRID) [PMID 33961781]; ENTPD7 (BioGRID) [PMID 33961781]; ERGIC2 (BioGRID) [PMID 33961781]; GHITM (BioGRID) [PMID 33961781]; GOLM2 (BioGRID) [PMID 32296183]; GPR152 (IntAct/BioGRID) [PMID 32296183]; ITIH2 (BioGRID) [PMID 33961781]; MTCL3 (BioGRID) [PMID 33961781]; NRN1 (BioGRID) [PMID 33961781]; PHB1 (BioGRID) [PMID 33961781]; PHB2 (BioGRID) [PMID 33961781]; POMGNT1 (BioGRID) [PMID 33961781]; PON2 (BioGRID) [PMID 33961781]; SLC30A5 (BioGRID) [PMID 33961781]; SLC39A11 (BioGRID) [PMID 33961781]; STX10 (BioGRID) [PMID 33961781]; STX18 (BioGRID) [PMID 33961781]; TUFM (IntAct/BioGRID) [PMID 30021884].